Relations of Homo sapiens USP54 in curated interaction databases, through Pathway Commons

USP54 interacts with ABTB2 (BioGRID) [PMID 33961781]; AFDN (BioGRID) [PMID 34079125]; ANAPC2 (BioGRID) [PMID 34079125]; ANKRD11 (IntAct/BioGRID) [PMID 32296183]; ANKS1A (BioGRID) [PMID 32296183]; AR (BioGRID) [PMID 32814769]; ARMC7 (IntAct/BioGRID) [PMID 32296183]; ASB3 (IntAct/BioGRID) [PMID 28514442, 33961781]; ATG16L1 (BioGRID) [PMID 37689310]; ATN1 (IntAct/BioGRID/HPRD) [PMID 16713569]; ATXN1 (IntAct/BioGRID/HPRD) [PMID 16713569, 32296183, 32814053]; ATXN1L (IntAct/BioGRID) [PMID 16713569, 32296183]; ATXN7L2 (BioGRID) [PMID 32296183]; BBS7 (IntAct/BioGRID) [PMID 28514442, 33961781]; BCAR1 (BioGRID) [PMID 33001583]; BFSP2 (IntAct/BioGRID) [PMID 32296183]; BHLHE40 (IntAct/BioGRID) [PMID 32296183]; BICD1 (BioGRID) [PMID 28718761]; BICD2 (BioGRID) [PMID 28718761]; BTRC (BioGRID) [PMID 25900982]; BUD13 (BioGRID) [PMID 33961781]; CAPN2 (BioGRID) [PMID 33961781]; CARD10 (IntAct/BioGRID) [PMID 32296183]; CARD8 (IntAct/BioGRID) [PMID 26186194, 28514442]; CCDC13 (IntAct/BioGRID) [PMID 32296183].
USP54 interacts with CCDC24 (IntAct/BioGRID) [PMID 32296183]; CCNJL (BioGRID) [PMID 26186194]; CCNK (IntAct/BioGRID) [PMID 32296183]; CCT2 (BioGRID) [PMID 33961781]; CDC16 (IntAct/BioGRID) [PMID 28514442, 33961781]; CDC23 (IntAct/BioGRID) [PMID 32296183]; CDIN1 (BioGRID) [PMID 33961781]; CELA1 (IntAct/BioGRID) [PMID 28514442, 33961781]; CEP128 (IntAct/BioGRID) [PMID 26638075]; CEP135 (IntAct/BioGRID) [PMID 26638075, 34079125]; CFAP184 (BioGRID) [PMID 33961781]; CFTR (IntAct) [PMID 36012204]; CHCHD2 (IntAct/BioGRID) [PMID 32296183]; CHERP (IntAct/BioGRID) [PMID 32296183]; CHMP1A (IntAct) [PMID 19302785]; CHMP1B (IntAct/BioGRID) [PMID 19302785]; CHMP2A (IntAct/BioGRID) [PMID 19302785]; CHMP2B (IntAct/BioGRID) [PMID 19302785]; CHMP3 (IntAct) [PMID 19302785]; CHMP4A (IntAct) [PMID 19302785]; CHMP4B (IntAct) [PMID 19302785]; CHMP4C (IntAct/BioGRID) [PMID 19302785]; CHMP5 (IntAct) [PMID 19302785]; CHMP6 (IntAct) [PMID 19302785]; CLEC11A (IntAct/BioGRID) [PMID 26186194, 28514442, 33961781].
USP54 interacts with CLEC16A (BioGRID) [PMID 36538041]; CPEB1 (IntAct/BioGRID) [PMID 35140242]; CPEB4 (BioGRID) [PMID 29395067]; CRYL1 (IntAct/BioGRID) [PMID 28514442]; CSNK2A1 (BioGRID) [PMID 35271311]; CSTF2 (IntAct/BioGRID) [PMID 32296183]; CTNNB1 (BioGRID) [PMID 34079125]; CXADR (BioGRID) [PMID 34079125]; CYSRT1 (IntAct/BioGRID) [PMID 32296183]; DCAF15 (BioGRID) [PMID 31452512]; DCAF4 (BioGRID) [PMID 37689310]; DET1 (BioGRID) [PMID 37689310]; DISC1 (BioGRID) [PMID 33961781]; DMRT3 (IntAct/BioGRID) [PMID 32296183]; DMWD (IntAct) [PMID 32814053]; DOK6 (IntAct/BioGRID) [PMID 32296183]; DTX2 (IntAct/BioGRID) [PMID 32296183]; DYRK1A (IntAct/BioGRID) [PMID 33961781, 35914814]; EGLN3 (IntAct/BioGRID) [PMID 26972000]; EIF4E2 (IntAct/BioGRID) [PMID 25416956]; EPHA2 (IntAct/BioGRID) [PMID 35384245]; EPM2AIP1 (IntAct/BioGRID) [PMID 32296183]; EXOC8 (IntAct/BioGRID) [PMID 32296183]; FAM120C (BioGRID) [PMID 29395067]; FAM124B (IntAct/BioGRID) [PMID 32296183].
USP54 interacts with FBXO17 (IntAct/BioGRID) [PMID 32296183]; FBXW11 (BioGRID) [PMID 25332235, 25515538]; FLII (BioGRID) [PMID 33961781]; FLOT1 (BioGRID) [PMID 34079125]; FNDC3B (IntAct/BioGRID) [PMID 32296183]; FOXI1 (IntAct/BioGRID) [PMID 32296183]; FUBP3 (BioGRID) [PMID 29395067]; GARRE1 (BioGRID) [PMID 29395067]; GATD1 (IntAct/BioGRID) [PMID 28514442, 33961781]; GCM2 (IntAct/BioGRID) [PMID 32296183]; GNB2 (BioGRID) [PMID 37689310]; HABP4 (BioGRID) [PMID 33961781]; HGS (IntAct/BioGRID) [PMID 32296183]; HNF1B (IntAct/BioGRID) [PMID 32296183]; HNRNPF (IntAct/BioGRID) [PMID 32296183]; HOOK1 (BioGRID) [PMID 28718761]; HOOK2 (IntAct) [PMID 34882091]; HOXC8 (IntAct/BioGRID) [PMID 32296183]; HSD17B7P2 (BioGRID) [PMID 33961781]; IGFN1 (IntAct/BioGRID) [PMID 32296183]; IKBKG (IntAct/BioGRID) [PMID 30561431]; IL17RA (IntAct/BioGRID) [PMID 28514442]; INSC (IntAct/BioGRID) [PMID 32296183]; IQCN (IntAct/BioGRID) [PMID 28514442, 33961781]; KCTD9 (IntAct/BioGRID) [PMID 32296183].
USP54 interacts with KIF20A (BioGRID) [PMID 31586073]; KRT19 (BioGRID) [PMID 34079125]; KRT2 (BioGRID) [PMID 33961781]; LATS1 (BioGRID) [PMID 34079125]; LATS2 (BioGRID) [PMID 24255178]; LCK (BioGRID) [PMID 34079125]; LGALS3BP (IntAct/BioGRID) [PMID 28514442, 33961781]; LGR4 (BioGRID) [PMID 24639526]; LMNA (IntAct) [PMID 32814053]; LMO3 (IntAct/BioGRID) [PMID 32296183]; LNX1 (IntAct/BioGRID) [PMID 32296183]; LZTS2 (BioGRID) [PMID 29395067]; MED25 (IntAct/BioGRID) [PMID 32296183]; MEX3B (BioGRID) [PMID 29395067]; MID2 (IntAct/BioGRID) [PMID 32296183]; MLST8 (BioGRID) [PMID 26186194]; MUSK (IntAct/BioGRID) [PMID 35384245]; NCKIPSD (IntAct) [PMID 35016035]; NIN (BioGRID) [PMID 28718761]; NINL (IntAct/BioGRID) [PMID 26638075, 28718761]; NUDCD2 (BioGRID) [PMID 32665550]; NUDT22 (IntAct/BioGRID) [PMID 32296183]; NXT2 (IntAct/BioGRID) [PMID 25416956]; OCLN (BioGRID) [PMID 34079125]; OIP5 (IntAct/BioGRID) [PMID 32296183].
USP54 interacts with OLFM2 (IntAct/BioGRID) [PMID 28514442, 33961781]; OLFM4 (BioGRID) [PMID 26186194]; OTX1 (IntAct/BioGRID) [PMID 32296183]; P4HA2 (IntAct/BioGRID) [PMID 28514442]; PARD3 (BioGRID) [PMID 34079125]; PATL1 (BioGRID) [PMID 29395067]; PCSK5 (IntAct/BioGRID) [PMID 32296183]; PDCL3 (BioGRID) [PMID 33961781]; PHF1 (IntAct/BioGRID) [PMID 32296183]; PIGT (IntAct/BioGRID) [PMID 28514442, 33961781]; PKHD1 (BioGRID) [PMID 34079125]; PLA2G6 (IntAct/BioGRID) [PMID 32296183]; PLAC8 (BioGRID) [PMID 32296183]; PLEKHA4 (BioGRID) [PMID 31091453]; PLEKHN1 (IntAct/BioGRID) [PMID 32296183]; PLK4 (BioGRID) [PMID 24613305]; PNMA2 (BioGRID) [PMID 33961781]; POLR1C (IntAct/BioGRID) [PMID 32296183]; PPP4R1L (BioGRID) [PMID 33961781]; PRDM6 (IntAct/BioGRID) [PMID 32296183]; PRKAB2 (IntAct/BioGRID) [PMID 32296183]; PRPF38A (BioGRID) [PMID 33961781]; PRPH (BioGRID) [PMID 34079125]; PRR35 (IntAct/BioGRID) [PMID 32296183]; PRRC2A (BioGRID) [PMID 29395067].
USP54 interacts with PRSS50 (IntAct/BioGRID) [PMID 28514442]; QRICH1 (IntAct/BioGRID) [PMID 32296183]; R3HDM2 (BioGRID) [PMID 29395067]; RACK1 (IntAct/BioGRID) [PMID 32296183]; RAMAC (IntAct/BioGRID) [PMID 32296183]; RBMXL1 (BioGRID) [PMID 33961781]; RBPMS2 (IntAct/BioGRID) [PMID 32296183]; RC3H1 (BioGRID) [PMID 29395067]; RHOBTB3 (IntAct/BioGRID) [PMID 32296183]; RNF113A (BioGRID) [PMID 35819319]; RNF208 (IntAct/BioGRID) [PMID 32296183]; RNF43 (BioGRID) [PMID 34702444]; RP9 (BioGRID) [PMID 33961781]; S100A2 (BioGRID) [PMID 33961781]; SEC24A (IntAct/BioGRID) [PMID 32296183]; SFN (IntAct/BioGRID) [PMID 36931259]; SHARPIN (IntAct/BioGRID) [PMID 32296183]; SHC3 (IntAct/BioGRID) [PMID 32296183]; SIRT6 (IntAct/BioGRID) [PMID 28514442, 34244565]; SKAP1 (IntAct/BioGRID) [PMID 26186194, 28514442, 33961781]; SMARCD1 (IntAct/BioGRID) [PMID 32296183]; SMYD1 (IntAct/BioGRID) [PMID 32296183]; SNIP1 (BioGRID) [PMID 33961781]; SNRPB (IntAct/BioGRID) [PMID 32296183]; SPRED1 (IntAct) [PMID 32814053].
USP54 interacts with SS18L1 (IntAct/BioGRID) [PMID 32296183]; STIL (BioGRID) [PMID 34079125]; STK16 (IntAct/BioGRID) [PMID 32296183]; SYNE3 (BioGRID) [PMID 34079125]; TBX6 (IntAct/BioGRID) [PMID 32296183]; TCEA2 (IntAct/BioGRID) [PMID 32296183]; TEKT5 (IntAct/BioGRID) [PMID 32296183]; TENT5B (IntAct/BioGRID) [PMID 32296183]; TFAP2D (IntAct/BioGRID) [PMID 32296183]; THSD4 (IntAct/BioGRID) [PMID 28514442, 33961781]; TJP2 (BioGRID) [PMID 34079125]; TLE2 (BioGRID) [PMID 37689310]; TLE5 (IntAct/BioGRID) [PMID 32296183]; TNIP2 (IntAct/BioGRID) [PMID 30561431]; TNRC6A (BioGRID) [PMID 29395067]; TNRC6B (BioGRID) [PMID 29395067]; TNRC6C (BioGRID) [PMID 29395067]; TNS2 (IntAct/BioGRID) [PMID 32296183]; TOLLIP (IntAct/BioGRID) [PMID 32296183]; TRAF2 (IntAct/BioGRID) [PMID 30561431]; TRIM25 (BioGRID) [PMID 29117863]; TRIM52 (BioGRID) [PMID 33961781]; TRIM66 (BioGRID) [PMID 31753913]; TSC1 (IntAct) [PMID 32814053]; TSEN15 (IntAct/BioGRID) [PMID 32296183].
USP54 interacts with TSSK3 (IntAct/BioGRID) [PMID 32296183]; TTC19 (IntAct/BioGRID) [PMID 32296183]; UBC (BioGRID) [PMID 29576527]; USP2 (IntAct/BioGRID) [PMID 32296183]; VENTX (IntAct/BioGRID) [PMID 32296183]; VIRMA (BioGRID) [PMID 29507755]; VPS39 (IntAct/BioGRID) [PMID 28514442, 33961781]; VRK3 (BioGRID) [PMID 33961781]; WDTC1 (BioGRID) [PMID 37689310]; YWHAB (IntAct/BioGRID) [PMID 24255178, 35271311, 36931259]; YWHAE (IntAct/BioGRID) [PMID 35271311, 36931259]; YWHAG (IntAct/BioGRID) [PMID 28514442, 33961781, 35271311, 36931259]; YWHAH (IntAct/BioGRID) [PMID 28514442, 33961781, 35271311, 36931259]; YWHAQ (IntAct/BioGRID) [PMID 36931259]; YWHAZ (IntAct/BioGRID) [PMID 35271311, 36931259]; ZCCHC14 (IntAct/BioGRID) [PMID 32296183]; ZEB1 (BioGRID) [PMID 29119051]; ZFP36 (BioGRID) [PMID 29395067]; ZNF148 (IntAct/BioGRID) [PMID 32296183]; ZNF76 (IntAct/BioGRID) [PMID 32296183].